Transcription factor: ZNF233 (zinc finger protein 233)
Species: Homo sapiens
Database: ChEA3 tissue library, breast
Content: genes co-expressed with the factor in samples of this tissue

Co-expressed genes (300):
RP11-574M7.1, KCNV1, BMS1P17, CCDC171, FGF13, ZNF382, OR7D2, ZNF519, CTD-2311M21.2, ZNF529, TECRL, LHFPL5, EFCAB6, ZNF101, TPRXL, B4GALNT2, ZNF471, CCDC30, SLC9A4, CYP46A1, LDHAL6CP, TMC2, RRN3P1, RP11-381O7.3, POU5F2,
ANKLE1, GYPE, SERPINA10, CFAP299, MCF2L2, ATP10B, CALN1, ZNF445, FBXO15, CCDC125, DELEC1, KLRD1, SULT1C5P, NPAP1, TBC1D32, HTN1, SPEF2, CCDC169, GALR1, RIMS1, GLIPR1L2, KATNAL2, EPPIN, TOGARAM2, OPRM1,
GVQW1, RGR, ZSCAN30, GABRG3, GADL1, MTRFR, AP002962.1, AC008072.1, PINLYP, TCTN1, ALG11, TMEM236, UNC13C, TMEM182, ZNF44, FPGT-TNNI3K, RP11-313J2.1, TBC1D29P, CCDC144A, SLC5A7, CCDC122, UNC80, TMEM45A, CCDC148, CFAP69,
INTU, AGGF1P7, ADAM32, FCRL5, ACOT11, POLN, DYNAP, SPATA6L, SCART1, WFDC11, ORC4, LCLAT1, CDH7, RP11-241F15.3, RPH3A, TPH2, AL354822.1, KCNJ10, ASPA, LINC00680, RP11-153M7.3, OAZ3, ANKRD20A8P, CYB5R4, RP11-126O22.6,
CYP3A5, XRCC2, ZNF99, PIGP, TCAF2, ACSM2B, IQCF3, RP11-749H20.3, TMEM212, MIPOL1, SYCP1, RINL, C8orf34, INO80C, ASB3, CYB5R5, CTCFL, CACNB4, ZNF480, AL596220.1, RP11-169L17.3, STK33, RPAP2, RP11-10O17.1, ROCK1P1,
FRK, ZNF280D, LRRIQ1, CFL1P1, FLVCR1, NOPCHAP1, PGBD2, ZNF430, HELB, CCDC90B, UTS2B, TIGD1, IGFL4, ANKRD36BP2, ERVW-1, ZNF225, RPGRIP1L, MTO1, ZNF765, WTIP, CHRM5, TTC34, SLFN12L, ARHGAP15, EYS,
PCDHGA8, CTA-369K23.1, RPS4XP5, MYLK3, LRRC74B, HSPD1P3, WDPCP, MBD5, CIBAR2, ZMYM6, ZNF670-ZNF695, PCDHA4, FAM124B, ZNF429, ANKRD20A19P, FGGY, OTOA, BCO2, CCDC144BP, FOXD4L5, AC105443.2, ATP4B, RAD51D, ZNF37BP, CHP2,
KPNA5, GSG1, RP11-111M22.2, FAM47E, ZNF37A, RP11-762H8.2, RP11-504P24.3, GFRAL, PPP5D1P, DCDC1, C12orf56, SNX29P2, FCRL2, DNAH6, CA5A, RP11-358N4.5, ZNF154, SEC14L3, C2orf81, ADCY2, SULT1B1, CAPS2, HLA-L, CTD-2521M24.4, EFCAB3,
RBMXP1, XKR9, THOC5, RPL5P19, FBXL2, ZNF829, CDC27P1, ATXN3, ODF2L, CRYBB2P1, ZNF568, NOL9, PATE4, MTND1P10, OLA1P3, FAM228B, TYW5, CTD-2194M22.1, MTND4LP25, ZKSCAN3, NECTIN4-AS1, ZNF8, EFHC1, PECR, ACTBP12,
SYT5, CTD-2151A2.3, GGNBP1, SPINK9, RP11-417J1.3, KCNE1, CLN5, AC009969.1, RP11-307A17.2, FAM120C, KIAA2012, PUS7L, ZNF562, PGBD4P5, AKAP6, GABRB3, RP6-166C19.16, ZNF891, RP11-1037D22.1, IRAK1BP1, GOLGA2P11, MAS1, C2orf92, FOXL2NB, AL023806.1,
ANKRD20A3P, MRPS18CP6, RPS6KA5, APOL4, RP3-491M17.1, ST18, RASEF, AMER2, RP11-728D14.6, ABCB9, GYG2P1, ZNF383, MTCO3P27, CORIN, AGGF1P5, ACSM2A, RP11-74M13.4, LAMTOR3P2, ZNF506, RP11-756D7.1, RP11-843B15.1, RP1-197O17.3, RGPD5, C2CD3, CCR4,
UBE2Q2P2, KCNH5, TPTE2P2, POFUT3, TEX9, RP11-774G5.1, DNAH8, ZNF355P, RPS27P26, ZNF850, ALPK1, PLEKHA5, LSM1P2, SLC4A1APP2, BLOC1S6, PGM5P2, CHST6, MTND3P16, RP11-552E4.3, TRIM64, HSD17B2, MORN3, ZNF347, SIGLEC8, RP11-25L5.2
